Transcription factor: LYL1 (LYL1 basic helix-loop-helix family member)
Species: Homo sapiens
Database: ChEA3 tissue library, lymphatic
Content: genes co-expressed with the factor in samples of this tissue

Co-expressed genes (299):
INKA1 HVCN1 RABEP2 PLD4 BLK CD37 WDFY4 TNFRSF13C SHISA8 SNX22 PRAG1 LARGE2 CIITA CD22 MICAL3 CD19 TBC1D27P BCAS4 TFEB MAP4K2 PAX5 CD180 MS4A1 FGD2 PTPN6
FMNL3 PRKD2 HLA-DQA1 ADAM28 CD74 CPNE5 C15orf40 UNC93B1 DBNL PDLIM1P1 SMG9 STX7 FCHSD2 BANK1 GRAPL SLC5A10 BCL11A RHBDF2 TBC1D22A AP002381.2 PRCD HLA-DOB CD79A FSCN2 HIP1R
NEK6 POU2AF1 HLA-DPB1 TLE3 NCF1B TLR10 BTBD6P1 GNG7 CLIP2 LPAR5 NPAP1P4 ZBTB12 NCF1 HLA-DQB1 TNK2 ARL11 CCDC106 KDM4B SIPA1L3 PLEKHG7 NPAP1P6 SLC12A3 RP11-192H23.4 PRR12 FP325331.1
NCF1C SEL1L3 METTL21A RP11-12J10.3 ZNF587P1 MEF2C HHEX CORO1B MORN1 MARCHF1 HLA-DMB ABHD17AP5 FAM30C SIDT2 LINGO3 ORAI2 STKLD1 CD40 REXO1 RP11-330H6.5 HLA-DOA POU2F2 BBS5 TCF3 CTA-150C2.20
ATP2A3 IGLV1-62 KCNH8 FCRL1 VPREB3 ZRSR2P1 TLR7 SLC38A9 KCNN4 TMEM154 RP11-815I9.3 DENND3 CSK BHLHE41 PPP1R18 SOWAHD ARID1B GGA2 ZNF469 SLC7A5P2 PTBP1P DENND5B SLC12A9 POLR2J3 ICOSLG
PLEC KRTAP4-16 CTC-281F24.3 SLC15A3 MKNK2 GRIN3B ARHGEF18 PARP15 SLC2A11 LIMD2 FTOP1 CARNS1 ITPR1 RP11-81A1.8 PIK3C2B AD000091.3 OGG1 RPS12P26 TLR6 MYO9B SLC2A6 CYB561A3 OR52P1 DENND4B WNT2B
RAPGEF1 BTN2A2 ELK2AP EPN1 CCDC88B SEMA7A ALDH16A1 RP11-11M20.2 RP11-564A8.4 SRRM2 PARVG MTND2P9 LY86 LENG8 MED25 RPL41P2 DMWD OR1F12P PTPN2P1 DEPDC5 SYNGR1 RNASET2 OPA3 CTB-133G6.1 TNFRSF13B
TEP1 MTCO1P51 QRSL1 INPP5D ZDHHC24 LILRB1 ARHGEF2 PEX26 ITSN2 VAV2 MED26 RPL9P33 KMT2D TRAK1 GATD1 ITPR3 SYTL1 IRF8 POLD4 PCSK7 RUNDC1 P2RX5-TAX1BP3 ANGPTL6 ARHGAP45 GAD2
IKZF3 FAM53B SSU72 AP000769.1 USP6NL MTCO1P54 MS4A4E LRRC18 JADE2 LL22NC03-88E1.17 NPAS1 AIM2 VMAC UVRAG BTK CTD-2245F17.3 SYMPK CLMB IGHD PPM1K PRR27 PCDHGA6 RAB4B ZBTB12BP BTLA
ZNF860 COL4A3 ZNF439 FCRLA IQSEC1 TIGD5 CIR1P2 ANKRD11 SIRT7 DNM2 UNKL RP11-297B17.2 XKR9 TMEM268 TCTN1 RPL17P40 SBF1 ANKMY1 DOT1L RPL32P1 TRIM38 LRWD1 OXT STAT6 P2RY12
SCIMP SPIB SWAP70 LCN10 PUS1 PNKP TSLIG3C ARHGAP22 DGKD U51561.1 TMEM86B ALOX12 AC004813.1 POLM LSM7 ARHGAP27 BLNK RPS23P6 ZC3H12D RP11-159K7.1 CACTIN PLXNA3 SYVN1 CERS4 ELOCP31
HEXD PIP4P1 TMEM131 TBPL2 AL136097.1 CEP250 BLOC1S6 ARHGAP24 OR52N4 SYK PRSS42P HCG4P11 DOK3 FCER2 GRAP ZNF791 ZNF793 DNAJC10 AMPD3 ANKRD13A OGFR COL9A3 ZDHHC4P1 BRD4
